Organism: Homo sapiens
Source: DSigDB
Evidence: Therapeutic Target Database

Inhibitor (4):
- CA12 (carbonic anhydrase 12)
- CA14 (carbonic anhydrase 14)
- CA2 (carbonic anhydrase 2)
- PTGS1 (prostaglandin-endoperoxide synthase 1)

Compound: resorcinol
